# PD232407

Organism: Homo sapiens
Source: Probes & Drugs

Targets (5):
- GLA (galactosidase alpha): biochemical pActivity 4.45
- MAPT (microtubule associated protein tau): biochemical pActivity 5.4
- TGR: biochemical pActivity 4.3
- GFER (growth factor, augmenter of liver regeneration): biochemical pActivity 4.09
- KDM4E (lysine demethylase 4E): biochemical pActivity 4.65
